Organism: Homo sapiens
Source: Enrichr library Enrichr Submissions TF-Gene Coocurrence
Set type: genes that most often occur with a transcription factor in gene lists submitted by users
Resource: http://amp.pharm.mssm.edu/Enrichr

Genes (299):
PFKFB3 TGFBI SLC16A3 INSIG1 NLGN2 TRIO PLXNA1 SPARC AHNAK SERPINB8 ACTA2 AKAP12 TIMP3 HHAT MDK ICAM1 NPDC1 HBEGF MT2A NDRG1 EFEMP2 PTPRF PLEC P4HA1 ATP2B4
FLNA SOX4 CCNG2 BCL6 MRC2 RGS2 NCAM1 SLC7A5 ARHGEF17 ITGA5 DHRS3 TPM1 IFIT2 SOX9 LRIG1 DLC1 COL6A2 TUBA1A LTBP3 TRIB2 F2R TPM2 COL1A1 FAT1 AURKB
MAP1B FSCN1 DNM1 NEO1 SERPINE2 CDKN1A ATP9A LGALS3BP EPHB2 PCDHB16 LOX CRIP2 ARID5B CACNB3 ITGA6 PLXNB1 SERPINE1 NRCAM DDIT4 COL7A1 DPYSL2 RALGDS ABCA7 NRP1 SMAD3
PBXIP1 MXD4 ADGRL1 FADS3 CALCOCO1 MTSS1 TAGLN HMOX1 LAMB2 NOTCH3 PAM ADGRG1 LPAR1 IGFBP4 MAGED2 TNS3 ATF3 ABCA2 MELTF MARCKSL1 COL6A1 TANC2 PIEZO1 NAV2 AGRN
CELSR1 COL4A1 LDLR SERPINH1 NR4A1 GDF15 PLXND1 TGFB1 CCN1 SYNPO NEURL1 NRBP2 PLAGL1 PLK2 ROBO1 SULF2 GRN LAMB1 MMP14 FBN1 THBS1 ABCA3 MLF2 ABCA1 MRTFA
PKD1 VEGFA PHLDA1 MFGE8 SPTAN1 PLXNA2 HOOK2 CELSR2 GPC1 SMIM29 RHOB HELZ2 SLC43A2 PLXNB3 ASNS BGN ID3 IL6ST ENC1 FADS1 HECA CD9 GABBR1 CERCAM DPYSL3
MAGED1 ITPR3 PTP4A3 NCOR2 FASN HSPB1 DMPK HTRA1 TTYH3 EGR1 NRP2 PDLIM7 ARL4C CLU TLE2 FLNB P4HA2 TSC22D3 DDR1 CD82 LGALS1 KDM6B MICAL1 TXNIP SLC1A4
KLHL24 WSB1 CHD6 PTPRS COL5A2 ALCAM SLC6A8 PLD3 EFNB2 FOSL2 CYP1B1 EFNB1 DUSP4 GDPD5 NCOA3 SEMA5A LRP1 ANXA2 SH3PXD2A SLC22A17 CCN2 BTG2 CYFIP2 LAMA5 PMEPA1
TIMP1 TINAGL1 DDR2 SREBF1 POLR1G COL16A1 NOTCH1 UNC5B FGFR1 NAV1 PTPRU DBN1 CCND1 FN1 BMP1 KLF4 RPS6KA2 PRG2 FSTL1 MYH9 LSS SLC2A3 FAM193B CSTB LTBP4
TIMP2 IGFBP3 ANK1 L1CAM AHNAK2 CDKN1C ULK1 JUN FZD9 TNFAIP3 CEMIP2 SAT1 ID2 CRIM1 ADM TUBB3 MYC PRNP GSN NREP HOOK1 COLEC11 LENG8 ID1 DUSP1
LTBP1 FANCA CD44 CELSR3 PLXNB2 COL5A1 FOS IRS2 ITM2C IGFBP5 SLC2A1 ENO2 ANGPTL4 COL4A2 COL4A5 PDPK1 CKB TNS1 BHLHE40 PALM VIM TGFB2 PER1 THBS3 TMEM132A
LOXL2 GDI1 VCAN PRSS23 CTDSP2 SLC7A11 TNC CACNA1A VLDLR NFIX JAG1 JUNB PRKCSH COL18A1 MAPK8IP3 JUP PKN1 KIFC2 DNPEP HSPG2 ITGA3 TRAF3 PXDN SEMA3C

Gene list: PLXNA3
